PD178820
Homo sapiens, Probes & Drugs

Targets (4):
- HTR1A (5-hydroxytryptamine receptor 1A): cellular pActivity 6.72
- SLC6A3 (solute carrier family 6 member 3): cellular pActivity 6.15
- SLC6A2 (solute carrier family 6 member 2): cellular pActivity 6.74
- SLC6A4 (solute carrier family 6 member 4): cellular pActivity 6.11
